protein kinase activity
Xenopus laevis, Gene Ontology annotations

Catalysis of the phosphorylation of an amino acid residue in a protein, usually according to the reaction: a protein + ATP = a phosphoprotein + ADP.

Identifier: GO:0004672
Parent terms: is a kinase activity; is a phosphotransferase activity, alcohol group as acceptor; is a catalytic activity, acting on a protein
Child terms with annotated genes: protein serine/threonine kinase activity (472); protein serine/threonine/tyrosine kinase activity (25); protein tyrosine kinase activity (138); transmembrane receptor protein kinase activity (96); histone kinase activity (7); cyclin-dependent protein kinase activity (35); protein serine kinase activity (73)
Aspect: molecular function
Evidence codes: IDA direct assay; IEA electronic annotation; ISS sequence or structural similarity

Genes annotated directly (4):
- aurka.S (aurora kinase A S homeolog): enables, IEA; ISS
- cdk8.S (cyclin-dependent kinase 8 S homeolog): enables, IEA; ISS
- csnk1d.S (casein kinase 1 delta S homeolog): enables, IDA PMID:15893604; IEA
- stk3.S (serine/threonine kinase 3 S homeolog): enables, IEA; ISS

Genes annotated directly: enables, IEA (652):
sbk1l.L, csnk1d.L, csnk2a2.L, dstyk.S, ephb4.S, dyrk3.L, csnk1e.S, prkcg.L, map4k4.S, musk.S, pkdcc.L, pak2.S, bmpr2.L, ttbk2.S, pskh1.S, plk1.S, wee2.L, fyn.S, erbb4.L, mapkapk2.L, map3k14.L, mst1r.L, map4k4.L, lyn.S, acvr1.S,
grk7.L, dyrk2.S, plk1.L, prkd3.L, src.S, mink1.S, cask.S, snrk.S, ntrk2.L, aurkb.L, oxsr1.L, cdk19.L, grk1.S, mylk4.L, cdk9.S, riok2.S, hipk1.L, pkn2.S, rps6kb1.S, mastl.L, mark4.L, irak2.L, sbk1l2.S, cdk19.S, dmpk.L,
stk38l.S, rps6ka6.S, stk32a.L, wnk4.L, map3k8.S, akt1.L, tnik.L, prkg1.L, cdk17.L, stk40.L, dyrk2.L, camk2d.L, taok3.S, ulk1.L, pkn1.L, ryk.L, pdpk1.L, adck1.L, vrk1.S, zap70.S, ddr2.S, prkcd.L, akt2.L, camkv.L, prkcz.L,
tlk2.S, egfr.S, dapk1.S, camk4.L, irak1.S, map2k7.L, pim1.L, ttk.S, cdk1.L, scyl3.S, mlkl.L, kit.L, chek1.L, npr1.S, stk25.S, nuak1.L, frk.S, camk1d.S, strada.L, mast3.L, wee1.L, rock2.L, stk35.L, pak4.L, map3k22.S,
ikbke.L, csnk1e.L, sik3.S, tesk1.S, phkg2.L, stk32c.S, lats2.L, grk7.S, cdk6.L, lrrk2.L, ikbkb.L, ptk2b.L, rock1.L, fgfr3.L, cdk20.S, tnk2.S, grk4.S, peak1.L, camk1g.L, hipk2.L, grk5.S, mapk12.L (provisional), nek9.L, nuak2.S, lmtk2.S,
mapk1.S, prkcg.S, epha2.L, mast2.S, prkci.S, mknk1.S, epha2.S, btk.L, lck.L, cdk10.L, trpm6.L, mknk2.S, prkaa2.L, phkg1.L, riok2.L, nuak2.L, epha3.S, pkn2.L, nek3.S, brsk2.L, ikbke.S, ulk2.L, gak.S, brsk2.S, tgfbr1.S,
mapk6.S, prkca.L, csnk1g3.S, erbb3.S, aurka.L, nek8.S, egfr.L, prkd1.S, ddr1.L, mapk8.L, epha7.S, styk1.L, ephb1.L, map3k20.L, map3k1.S, pkmyt1.S, ptk2.L, ror1.L, insrr.S, cdkl1.S, sgk3.S, pdpk1.S, pdik1l.S, kdr.S, met.L,
prkx.L, nlk.L, pbk.L, tnik.S, stk32a.S, camk2d.S, rps6kb1.L, nek5.L, ptk2b.S, prp4k.L, scyl1.L, clk2.L, pkdcc.2.S, dyrk1a.2.L, map4k5.S, prkch.L, mapkapk3.S, bub1b.L, epha4.L, snrk.L, stk11.L, camk2g.L, stk33.L, tnk2.L, kdrl.L,
araf.L, tyro3.L, taok2.L, map3k10.L, pskh2.S, mark2.L, ripk3l.2.L, gsk3a.L, ripk3.L, dclk2.L, pik3r4.L, rps6ka5.L, nlk.S, hunk.S, mapk4.L, prkacb.L, ripk2.S, sik2.L, acvr2a.L, bmpr2.S, cdk6.S, ttbk2.L, ntrk2.S, trib1.L, acvr1b.L,
stk10.L, ilk.S, lmtk2.L, csnk1g3.L, stradb.L, prkaa2.S, map2k1.L, cdc42bpa.S, strada.S, tec.L, sgk2.L, aak1.L, vhl.S, atr.L, map4k5.L, map2k6.L, mapk11.L, prkcb.L, dapk3.L, LOC108705066, stk24.S, stk24.L, limk1.L, map2k1.S, cask.L,
taok1.L, ern1.L, cdk2.L, dyrk1a.L, eif2ak2.L, myo3a.L, cilk1.L, taok2.S, sik3.L, mapk12.S, nlk.2.S, raf1.S, csnk1g2.L, mark2.S, sgk1.L, dmpk.S, cdk17.S, fgfr2.L, dapk2.L, npr1.L, wnk4.S, sbk1.L, stk10.S, rps6ka1.L, mink1.L,
mapk10.L, plk3.L, prkacb.S, mst1r.S, sbk3.L, camk2g.S, axl.S, cdk18.S, cdc42bpa.L, tesk1.L, flt4.S, stk4.L, bub1.L, mapk4.S, pan3.S, stk17a.L, grk5l.S, pnck.L, mos.L, nek10.L, vrk1.L, taok1.S, camkk1.S, mark4.S, stk11.S,
sbk1l2.L, styk1.S, pkn3.S, stk40.S, tbk1.L, src.L, pdk4.S, plk4.L, csnk1a1.S, stk36.L, cdk12.S, irak4.L, pak5.S, ksr1.L, clk3.L, sbk1.S, fgfr3.S, sik2.S, prkcb.S, ror2.L, camkk2.L, clk3.S, map3k13.S, stk31.L, pkmyt1.L,
mapk11.S, acvr1b.S, map3k9.L, rock1.S, dclk3.L, akt1.S, nim1k.L, tlk1.S, pdgfrb.S, grk5l.L, tgfbr2.S, prkca.S, pak1.S, dapk1.L, ripk4.L, ephb4.L, scyl3.L, rps6ka2.S, csnk1g1.S, chek1.S, ephb1.S, ulk4.L, nek6.L, mark1.L, fgfr2.S,
map3k22.L, prkg2.L, plk2.S, mylk.L, prag1.L, pak2.L, dclk2.S, stkld1.L, igf1r.L, ror2.S, rps6ka4.L, prkaca.L, ddr1.S, prkaca.S, fgr.L, pak3.L, cdk8.L, cdk18.L, lats2.S, acvr2a.S, epha3.L, kdr.L, hipk3.S, jak1.L, tesk2.S,
ntrk1.L, ankk1.L, clk2.S, map3k12.S, erbb3.L, hipk3.L, dclk1.S, syk.L, pomk.L, map2k7.S, eif2ak4.L, mapkapk2.S, lck.S, pak6.L, stk35l.S, flt4.L, mapk15.L, lats1.S, fgr.S, map3k13.L, mapkapk5.L, braf.S, nek6.S, mapk1.L, pak4.S,
cdc7.L, chek2.L, ntrk3.L, map2k4.L, kit.S, peak1.S, dapk3.S, prkci.L, aurkb.S, frk.L, pkr2.L, zap70.L, tlk1.L, plk4.S, rps6kl1.L, nrbp1.L, prkg1.S, clk1.L, cdk1.S, cdk2.S, bmpr1a.S, mastl.S, grk6.S, ptk7.L, camk4.S,
jak2.L, map3k9.S, pdgfra.S, lyn.L, tbck.L, pak5.L, mast3.S, tgfbr2.L, ptk7.S, prkcz.S, pan3.L, eif2ak3.S, prkcd.S, wnk3.S, stk38.S, cdk11b.S, prkd1.L, stk33.S, vrk3.L, acvr1.L, rps6ka3.L, trib2.S, map3k14.S, abl2.L, bckdk.L,
camk2b.L, ryk.S, cdk16.S, pkdcc.2.L, stk17a.S, map3k2.L, gsk3a.S, grk1.L, gsk3b.S, mark3.S, tek.L, tlk2.L, nek1.L, map3k12.L, ripk1.L, map3k1.L, stk32b.L, stk31.S, mapkapk3.L, map3k15.L, nek11.L, grk4.L, stk26.L, trib1.S, pim3.L,
ttbk1.L, csnk1g1.L, cdkl5.S, csnk2a1.L, stk4.S, sbk1l.S, mknk2.L, tyk2.L, sik1.S, pdgfra.L, igf1r.S, abl1.S, wee2.S, bmpr1b.S, nim1k.S, erbb4.S, gucy2c.L, pxk.S, srms.S, mok.L, nrbp1.S, vrk2.L, tek.S, bmpr1a.L, nek4.S,
pim1.S, sgk1.S, stk26.S, csnk2a2.S, mertk.L, fes.L, nuak1.S, ephb3.S, nek1.S, ern2.S, trpm7.S, pkn3.L, rps6kc1.L, camk1.S, stk38l.L, hunk.L, wee1.S, ern1.S, limk2.L, cdk14.L, cit.L, gsk3b.L, cdc42bpb.L, dyrk3.S, csnk2a1.S,
fam110d.L, melk.L, trib2.L, araf.S, bmpr1b.L, camk2b.S, mast1.L, map3k8.L, cdkl5.L, prkaa1.L, insrr.L, cdkl1.L, cdk7.L, camk1.L, grk6.L, ttbk1.S, ddr2l.S, acvr2b.L, map2k5.L, ror1.S, erbb2.S, ripk1.S, axl.L, hipk1.S, cdk16.L,
cdk4.S, chuk.S, acvr2b.S, mast4.S, aak1.S, map3k7.S, csnk1a1.L, ern2.L, rock2.S, tie1.L, pim3.S, pdk4.L, tec.S, cdk14.S, ulk3.L, dclk1.L, ripk2.L, ksr2.L, csk.S, epha7.L, srpk3.S, hck.L, bsk146.S, fgfr4.S, cdk9.L,
gucy2d.S, pdk3.L, fgfr4.L, cdk13.L, limk1.S, fyn.L, plk3.S, braf.L, sbk2.L, mak.L, erbb2.L, map3k19.L, map4k3.L, prp4k.S, ptk2.S, ret.S, ddr2.L, pdk1.S, yes1.L, cdk5.L, pdk1.L, pak3.S, tp53rk.S, cdkl2.L, scyl2.L,
ulk1.S, epha4.S, mark1.S, insr.L, bckdk.S, fes.S, pdik1l.L, lrrk1.L, fer.S, taok3.L, pik3r4.S, csk.L, fgfr1.L, mapk14.S, oxsr1.S, acvrl1.L, tnk2l.S, cdk12.L, nek7.S, plk2.L, ephb3.L, cdk15.L, phkg1.S, XB5772073.S, pkdcc.S,
sbk3.S, camkk2.S, tgfbr2l.L, mark3.L, srpk1.S, npr2.L, syk.S, eif2ak1.L, map3k20.S, dyrk1a.S, akt2.S, mapkapk5.S, stk16.L, jak1.S, bsk146.L, pdk3.S, ripk4.S, rps6kc1.S, abl2.S, sgk3.L, tnk2l.L, srpk2l.L, mapk7.L, mapk12.L, map3k7.L,
sbk2.S, tesk2.L

Further genes annotated to more specific terms (39):
- abr.L (ABR, RhoGEF and GTPase activating protein L homeolog)
- alpk3.S (alpha kinase 3 S homeolog)
- ikbkg.L (inhibitor of nuclear factor kappa B kinase subunit gamma L homeolog)
- flt1.L (fms-related tyrosine kinase 1 L homeolog)
- homer2.L (homer scaffold protein 2 L homeolog)
- nrp2.S (neuropilin 2 S homeolog)
- insr.S (insulin receptor S homeolog)
- alpk2.S (alpha kinase 2 S homeolog)
- bcr.L (BCR, RhoGEF and GTPase activating protein L homeolog)
- baz1b.S (bromodomain adjacent to zinc finger domain 1B S homeolog)
- pik3cg.S (phosphatidylinositol-4,5-bisphosphate 3-kinase catalytic subunit gamma S homeolog)
- nrp2.L (neuropilin 2 L homeolog)
- pik3ca.S (phosphatidylinositol-4,5-bisphosphate 3-kinase catalytic subunit alpha S homeolog)
- riok1.L (RIO kinase 1 L homeolog)
- atm.L (ATM serine/threonine kinase L homeolog)
- mtor.L (mechanistic target of rapamycin kinase L homeolog)
- pik3cb.L (phosphatidylinositol-4,5-bisphosphate 3-kinase catalytic subunit beta L homeolog)
- flt1.S (fms-related tyrosine kinase 1 S homeolog)
- baz1b.L (bromodomain adjacent to zinc finger domain 1B L homeolog)
- pikfyve.L (phosphoinositide kinase, FYVE finger containing L homeolog)
- alpk2.L (alpha kinase 2 L homeolog)
- bcr.S (BCR, RhoGEF and GTPase activating proteinS homeolog)
- pik3cb.S (phosphatidylinositol-4,5-bisphosphate 3-kinase catalytic subunit beta S homeolog)
- slurp1l.S (secreted LY6/PLAUR domain containing 1-like S homeolog)
- riok3.S (RIO kinase 3 S homeolog)
- eef2k.L (eukaryotic elongation factor 2 kinase L homeolog)
- nrp1.L (neuropilin 1 L homeolog)
- taf1.L (TATA-box binding protein associated factor 1 L homeolog)
- homer2.S (homer scaffold protein 2 S homeolog)
- abr.S (ABR, RhoGEF and GTPase activating protein S homeolog)
- alpk1.L (alpha kinase 1 L homeolog)
- prkdc.L (protein kinase, DNA-activated, catalytic subunit L homeolog)
- epha10.L (EPH receptor A10 L homeolog)
- dcaf1.L (DDB1 and CUL4 associated factor 1 L homeolog)
- dcaf1.S (VDDB1 and CUL4 associated factor 1 S homeolog)
- smg1.S (SMG1 phosphatidylinositol 3-kinase-related kinase S homeolog)
- riok3.L (RIO kinase 3 L homeolog)
- fzd3.L (frizzled class receptor 3 L homeolog)
- riok1.S (RIO kinase 1 S homeolog)
